# amino acid binding

Organism: Homo sapiens
Source: miEAA, miRPathDB GO Molecular function mature

microRNAs (1):
- hsa-miR-4790-3p
